# RP11-492E3.2

Organism: Homo sapiens
Source: miEAA, NPInter mature

microRNAs (1):
hsa-miR-106a-3p
